Compound: Kinome_491
Species: Homo sapiens
Database: DSigDB
Evidence: kinase inhibitor profiling, Roche panel

Targets (13):
- AXL (AXL receptor tyrosine kinase): Ki 3.16228 nM
- STK3 (serine/threonine kinase 3): Ki 12.5893 nM
- FYN (FYN proto-oncogene, Src family tyrosine kinase): Ki 6.30957 nM
- MAP4K5 (mitogen-activated protein kinase kinase kinase kinase 5): Ki 2.51189 nM
- BLK (BLK proto-oncogene, Src family tyrosine kinase): Ki 1.25893 nM
- NTRK3 (neurotrophic receptor tyrosine kinase 3): Ki 0.794328 nM
- ABL1 (ABL proto-oncogene 1, non-receptor tyrosine kinase): Ki 0.251189 nM
- MET (MET proto-oncogene, receptor tyrosine kinase): Ki 3.16228 nM
- KDR (kinase insert domain receptor): Ki 3.16228 nM
- SRC (SRC proto-oncogene, non-receptor tyrosine kinase): Ki 7.94328 nM
- KIT (KIT proto-oncogene, receptor tyrosine kinase): Ki 1.58489 nM
- FER (FER tyrosine kinase): Ki 6.30957 nM
- LYN (LYN proto-oncogene, Src family tyrosine kinase): Ki 1.58489 nM
